# MALT1

Organism: Homo sapiens
Source: Harmonizome dataset Pathway Commons Protein-Protein Interactions
Set type: interacting protein
Association: protein-protein associations from low-throughput or high-throughput protein-protein interaction data
Measurement: association by data aggregation

MALT1 paracaspase. This gene has been found to be recurrently rearranged in chromosomal translocation with two other genes - baculoviral IAP repeat-containing protein 3 (also known as apoptosis inhibitor 2) and immunoglobulin heavy chain locus - in mucosa-associated lymphoid tissue lymphomas. The protein encoded by this gene may play a role in NF-kappaB activation. Two alternatively spliced transcript variants encoding different isoforms have been described for this gene. [provided by RefSeq, Jul 2008] (NCBI Entrez Gene Database, 10892)

Genes (67):
- ACOT9 (acyl-CoA thioesterase 9)
- ACTB (actin beta)
- AHCY (adenosylhomocysteinase)
- AP2A1 (adaptor related protein complex 2 subunit alpha 1)
- AP2A2 (adaptor related protein complex 2 subunit alpha 2)
- AP2B1 (adaptor related protein complex 2 subunit beta 1)
- AP2M1 (adaptor related protein complex 2 subunit mu 1)
- AURKA (aurora kinase A)
- BCL10 (BCL10 immune signaling adaptor)
- CAMK2G (calcium/calmodulin dependent protein kinase II gamma)
- CARD11 (caspase recruitment domain family member 11)
- CARD9 (caspase recruitment domain family member 9)
- CARM1 (coactivator associated arginine methyltransferase 1)
- CASP8 (caspase 8)
- CCNT1 (cyclin T1)
- CHUK (component of inhibitor of nuclear factor kappa B kinase complex)
- CLTC (clathrin heavy chain)
- COPS5 (COP9 signalosome subunit 5)
- CPSF6 (cleavage and polyadenylation specific factor 6)
- CPSF7 (cleavage and polyadenylation specific factor 7)
- CSNK1A1 (casein kinase 1 alpha 1)
- DAB2 (DAB adaptor protein 2)
- DIABLO (diablo IAP-binding mitochondrial protein)
- FCHO2 (FCH and mu domain containing endocytic adaptor 2)
- GPS1 (G protein pathway suppressor 1)
- GRB2 (growth factor receptor bound protein 2)
- HECTD3 (HECT domain E3 ubiquitin protein ligase 3)
- HNRNPL (heterogeneous nuclear ribonucleoprotein L)
- HSPA1B (heat shock protein family A (Hsp70) member 1B)
- HSPH1 (heat shock protein family H (Hsp110) member 1)
- IKBKB (inhibitor of nuclear factor kappa B kinase subunit beta)
- IKBKG (inhibitor of nuclear factor kappa B kinase regulatory subunit gamma)
- KDM1A (lysine demethylase 1A)
- MAP3K7 (mitogen-activated protein kinase kinase kinase 7)
- MYO6 (myosin VI)
- NFKBIA (NFKB inhibitor alpha)
- NUP155 (nucleoporin 155)
- PRDX1 (peroxiredoxin 1)
- PRKCQ (protein kinase C theta)
- PRMT6 (protein arginine methyltransferase 6)
- PYCARD (PYD and CARD domain containing)
- PYCR1 (pyrroline-5-carboxylate reductase 1)
- RELB (RELB proto-oncogene, NF-kB subunit)
- RNF31 (ring finger protein 31)
- RTRAF (RNA transcription, translation and transport factor)
- SEC23B (SEC23 homolog B, COPII component)
- SEC24B (SEC24 homolog B, COPII component)
- SF3B2 (splicing factor 3b subunit 2)
- SQSTM1 (sequestosome 1)
- STUB1 (STIP1 homology and U-box containing protein 1)
- SUMO1 (small ubiquitin like modifier 1)
- SUV39H1 (SUV39H1 histone lysine methyltransferase)
- TAB2 (TGF-beta activated kinase 1 (MAP3K7) binding protein 2)
- TNFAIP3 (TNF alpha induced protein 3)
- TRAF2 (TNF receptor associated factor 2)
- TRAF6 (TNF receptor associated factor 6)
- TRIO (trio Rho guanine nucleotide exchange factor)
- UBA52 (ubiquitin A-52 residue ribosomal protein fusion product 1)
- UBB (ubiquitin B)
- UBC (ubiquitin C)
- UBE2G2 (ubiquitin conjugating enzyme E2 G2)
- UBE2N (ubiquitin conjugating enzyme E2 N)
- UBE2V1 (ubiquitin conjugating enzyme E2 V1)
- USP2 (ubiquitin specific peptidase 2)
- USP9X (ubiquitin specific peptidase 9 X-linked)
- VHL (von Hippel-Lindau tumor suppressor)
- YLPM1 (YLP motif containing 1)

Link: http://www.ncbi.nlm.nih.gov/gene/10892
